Organism: Xenopus tropicalis
Source: Gene Ontology annotations
Aspect: biological process
Evidence codes: IBA biological aspect of ancestor; IEA electronic annotation

Genes annotated directly (2):
- tppp3 (tubulin polymerization-promoting protein family member 3): acts upstream of or within, IEA | involved in, IBA
- ckap5 (cytoskeleton associated protein 5): acts upstream of or within, IEA | involved in, IBA

Further genes annotated to more specific terms (19):
haus2, ccdc57, cep192, slain2, slain1, akap9, pcnt, mzt1, tubgcp6, nin, nedd1, clasp1, tubgcp3, tubgcp2, nde1, ndel1, tubgcp5, tubg1, tubgcp4

GO term: microtubule polymerization
The addition of tubulin heterodimers to one or both ends of a microtubule.
Identifier: GO:0046785
Synonyms: microtubule assembly
Parent terms: is a microtubule polymerization or depolymerization; is a protein polymerization; is a supramolecular fiber organization
Child terms with annotated genes: microtubule nucleation (19)
